# Juvenile polyposis syndrome

Organism: Homo sapiens
Source: Enrichr library Rare Diseases AutoRIF Gene Lists
Set type: genes associated with a disease
Resource: https://amp.pharm.mssm.edu/geneshot/

Genes (59):
EPCAM, SMAD7, BABAM2, PAH, SDHB, CDC73, CCS, GK, CTNNB1, SALL4, BMPR1A, NF1, BMP2, TP53, CDH1, CGA, STAR, CDKN1B, VHL, MLH1, MUTYH, SMAD9, MSH6, BRCA1, MINPP1,
PTGS2, KRAS, BMPR2, STK11IP, PMS2, DROSHA, MSH2, HP, TGFBR1, APC, FBN1, DICER1, ELAVL1, SMAD2, ACVRL1, CDKN1A, TGFBR2, SMAD5, AKT1, SMAD4, STK11, RET, PDX1, SMAD3, GAN,
MEN1, FAP, BRCA2, INS, DCC, PTEN, SMAD1, SDHD, MKI67
